UBE2Q2
Homo sapiens, miEAA, NPInter mature

microRNAs (61):
hsa-miR-498-5p, hsa-miR-10b-3p, hsa-miR-519e-3p, hsa-miR-22-3p, hsa-miR-1301-3p, hsa-miR-106a-3p, hsa-miR-141-3p, hsa-miR-3065-3p, hsa-miR-630, hsa-miR-16-1-3p, hsa-miR-505-3p, hsa-miR-330-3p, hsa-miR-524-3p, hsa-miR-2113, hsa-miR-513b-5p, hsa-miR-127-3p, hsa-miR-924, hsa-miR-34b-3p, hsa-miR-421, hsa-miR-99b-3p, hsa-miR-515-3p, hsa-miR-186-3p, hsa-miR-4328, hsa-miR-34c-3p, hsa-miR-888-3p,
hsa-miR-496, hsa-miR-4275, hsa-miR-497-3p, hsa-miR-3140-3p, hsa-miR-15b-3p, hsa-miR-4318, hsa-miR-136-3p, hsa-miR-495-3p, hsa-miR-605-5p, hsa-miR-1185-5p, hsa-miR-2276-3p, hsa-miR-15a-3p, hsa-miR-4261, hsa-miR-520d-3p, hsa-miR-424-3p, hsa-miR-331-3p, hsa-miR-544a, hsa-miR-922, hsa-miR-299-3p, hsa-miR-200a-3p, hsa-miR-622, hsa-miR-3171, hsa-miR-412-3p, hsa-miR-297, hsa-miR-4294,
hsa-miR-195-3p, hsa-miR-32-3p, hsa-miR-1277-3p, hsa-miR-3133, hsa-miR-1305, hsa-miR-100-3p, hsa-miR-582-3p, hsa-miR-192-3p, hsa-miR-885-3p, hsa-miR-4272, hsa-miR-3163
